Organism: Mus musculus
Source: Alliance of Genome Resources curated wild-type expression
Aspect: anatomical structure

Genes expressed here (7):
- Cxcr4 (C-X-C motif chemokine receptor 4): (TS20, immunohistochemistry) PMID:20829512
- Dgkq (diacylglycerol kinase, theta): (TS17, immunohistochemistry) PMID:24079595
- Dock1 (dedicator of cytokinesis 1): (TS20, immunohistochemistry) PMID:20829512
- Lyve1 (lymphatic vessel endothelial hyaluronan receptor 1): (TS17, immunohistochemistry) PMID:16502417
- Pecam1 (platelet/endothelial cell adhesion molecule 1): (TS20, immunohistochemistry) PMID:20829512
- Ptprm (protein tyrosine phosphatase receptor type M): (TS22, RNA in situ) PMID:9510027
- Sgk1 (serum/glucocorticoid regulated kinase 1): (TS15, RNA in situ) PMID:14613977; (TS14, RNA in situ) PMID:14613977

Structure: midgut vascular element
Identifier: EMAPA:16570
Parent terms: is a alimentary system vascular element; part of midgut
